microRNA set: epithelial cell morphogenesis (GO:0003382)
Species: Homo sapiens
Database: miEAA, GO Annotations indirect mature

microRNAs (182):
hsa-miR-6883-5p, hsa-miR-550b-2-5p, hsa-miR-4257, hsa-miR-6778-5p, hsa-miR-339-5p, hsa-miR-548m, hsa-miR-508-5p, hsa-miR-4760-3p, hsa-miR-661, hsa-miR-4727-3p, hsa-miR-3689a-3p, hsa-miR-1228-3p, hsa-miR-1200, hsa-miR-891b, hsa-miR-885-5p, hsa-miR-25-5p, hsa-miR-765, hsa-miR-8061, hsa-miR-128-3p, hsa-miR-6825-5p, hsa-miR-3940-3p, hsa-miR-6826-5p, hsa-miR-3145-5p, hsa-miR-1908-5p, hsa-miR-6879-5p,
hsa-miR-1233-5p, hsa-miR-3667-5p, hsa-miR-210-3p, hsa-miR-664a-3p, hsa-miR-208b-5p, hsa-miR-149-3p, hsa-miR-216a-3p, hsa-miR-342-3p, hsa-miR-490-3p, hsa-miR-4463, hsa-miR-9-3p, hsa-miR-3689a-5p, hsa-miR-7703, hsa-miR-3689f, hsa-miR-6726-5p, hsa-miR-766-3p, hsa-miR-1247-3p, hsa-miR-4421, hsa-miR-376a-5p, hsa-miR-149-5p, hsa-miR-3689b-5p, hsa-miR-7851-3p, hsa-miR-5699-3p, hsa-miR-6090, hsa-miR-193b-3p,
hsa-miR-6807-5p, hsa-miR-920, hsa-miR-6809-3p, hsa-miR-6827-5p, hsa-miR-635, hsa-miR-577, hsa-miR-6776-5p, hsa-miR-4436b-3p, hsa-miR-26b-5p, hsa-miR-4725-5p, hsa-miR-542-5p, hsa-miR-6742-3p, hsa-miR-766-5p, hsa-miR-617, hsa-miR-4678, hsa-miR-7847-3p, hsa-miR-4761-3p, hsa-miR-383-3p, hsa-miR-4494, hsa-miR-4652-3p, hsa-miR-6086, hsa-miR-190a-3p, hsa-miR-3681-3p, hsa-miR-1305, hsa-miR-6735-5p,
hsa-miR-6787-5p, hsa-miR-6873-3p, hsa-miR-4298, hsa-miR-6829-3p, hsa-miR-455-3p, hsa-miR-4324, hsa-miR-106a-5p, hsa-miR-335-3p, hsa-miR-2467-3p, hsa-miR-6877-3p, hsa-miR-1302, hsa-miR-542-3p, hsa-miR-6736-5p, hsa-miR-377-5p, hsa-miR-578, hsa-miR-6779-5p, hsa-miR-892c-3p, hsa-miR-7110-3p, hsa-miR-6505-3p, hsa-miR-375-3p, hsa-miR-4743-3p, hsa-miR-7843-5p, hsa-miR-663a, hsa-miR-208a-5p, hsa-miR-202-3p,
hsa-miR-1227-3p, hsa-miR-6504-3p, hsa-miR-4520-3p, hsa-miR-4482-3p, hsa-miR-4323, hsa-miR-5591-5p, hsa-miR-4701-3p, hsa-miR-30b-3p, hsa-miR-4779, hsa-miR-6774-5p, hsa-miR-552-5p, hsa-miR-7704, hsa-miR-6817-3p, hsa-miR-6894-5p, hsa-miR-5693, hsa-miR-6727-3p, hsa-miR-6785-5p, hsa-miR-759, hsa-miR-4632-5p, hsa-miR-4760-5p, hsa-miR-4300, hsa-miR-4284, hsa-miR-1262, hsa-miR-124-3p, hsa-miR-6777-5p,
hsa-miR-6781-3p, hsa-miR-4728-5p, hsa-miR-1976, hsa-miR-2682-3p, hsa-miR-658, hsa-miR-3689c, hsa-miR-4279, hsa-miR-7151-3p, hsa-miR-6828-5p, hsa-miR-7154-3p, hsa-miR-4253, hsa-miR-4793-3p, hsa-miR-6499-3p, hsa-miR-544b, hsa-miR-6833-3p, hsa-miR-3192-5p, hsa-miR-6516-5p, hsa-miR-615-3p, hsa-miR-4252, hsa-miR-6791-3p, hsa-miR-8070, hsa-miR-6515-3p, hsa-miR-3138, hsa-miR-3689e, hsa-miR-6799-5p,
hsa-miR-3689b-3p, hsa-miR-8071, hsa-miR-7106-5p, hsa-miR-548ao-3p, hsa-miR-6889-5p, hsa-miR-6869-5p, hsa-miR-1296-3p, hsa-miR-6819-3p, hsa-miR-574-5p, hsa-miR-6747-3p, hsa-miR-3129-3p, hsa-miR-1298-5p, hsa-miR-5583-5p, hsa-miR-1277-5p, hsa-miR-5011-5p, hsa-miR-6780a-5p, hsa-miR-6862-5p, hsa-miR-1236-3p, hsa-miR-4768-5p, hsa-miR-7977, hsa-miR-17-5p, hsa-miR-583, hsa-miR-4700-3p, hsa-miR-24-3p, hsa-miR-449b-3p,
hsa-miR-6081, hsa-miR-892c-5p, hsa-miR-660-3p, hsa-miR-4797-5p, hsa-miR-1273h-5p, hsa-miR-758-3p, hsa-miR-4722-3p
